Organism: Homo sapiens
Source: Harmonizome dataset HuGE Navigator Gene-Phenotype Associations
Set type: phenotype
Association: gene-phenotype associations by automated GWAS curation
Measurement: genetic association by text-mining

Genes (8):
POT1, KRAS, TERF2, TERT, TERF1, CLPTM1L, TNKS2, TP53

Gene set: Neoplasms, Basal Cell
